# mitochondrial complex III deficiency nuclear type 7

Organism: Homo sapiens
Source: GenCC gene-disease validity submissions

Genes (1):
- UQCC2 (ubiquinol-cytochrome c reductase complex assembly factor 2): limited (unknown, Labcorp Genetics (formerly Invitae)) PMID:24385928 PMID:28804536; strong (autosomal recessive, PanelApp Australia) PMID:24385928 PMID:28804536

Identifier: MONDO:0014356
